Mineralocorticoid receptor  (MR)
Therapeutic Target Database, successful target

Gene: NR3C2
Synonyms: Nuclear receptor subfamily 3 group C member 2; Mineralocorticoid receptor; MLR; MCR; Inner ear mineralocorticoid receptor; Delta
Class: Nuclear hormone receptor
Function: Binds to mineralocorticoid response elements (MRE) and transactivates target genes. The effect of MC is to increase ion and water transport and thus raise extracellular fluid volume and blood pressure and lower potassium levels. Receptor for both mineralocorticoids (MC) such as aldosterone and glucocorticoids (GC) such as corticosterone or cortisol.

Drugs by highest clinical status
Approved: Desoxycorticosterone Acetate (modulator); Spironolactone (modulator); Finerenone (antagonist); Eplerenone (modulator); Desoxycorticosterone Pivalate (binder); Drospirenone (binder); Aldosterone (agonist); Fludrocortisone (agonist)
Phase 2: ZK-91587 (antagonist); Nerenone (antagonist); LY-2623091 (antagonist); MT-3995 (antagonist); BR-4628 (antagonist); AZD9977
Phase 1/2: KBP-5074 (antagonist)
Phase 1: XL550 (antagonist)
Clinical trial: SP 20202
Patented: PMID27551786-Compound-138 (antagonist); PMID27551786-Compound-IV (antagonist); PMID27551786-Compound-106 (antagonist); PMID27551786-Compound-II (antagonist); PMID27551786-Compound-III (antagonist); PMID27551786-Compound-I (antagonist)
Terminated: PF-03882845 (modulator)
Investigative: CB-1922 (inhibitor); RU28318 (antagonist); deoxycorticosterone (agonist); (11-BETA)-11,21-DIHYDROXY-PREGN-4-ENE-3,20-DIONE (inhibitor); LG-120838 (inhibitor); WAY-255348 (inhibitor); Epierenone (inhibitor); LGD-5552 (inhibitor); AL-43 (inhibitor); B-Octylglucoside (inhibitor)
